Gene set: regulation of transcription from rna polymerase ii promoter
Species: Homo sapiens
Database: Harmonizome dataset GO Biological Process Annotations 2015
Description: Any process that modulates the frequency, rate or extent of transcription from an RNA polymerase II promoter. (Gene Ontology, GO_0006357)
Link: http://amigo.geneontology.org/amigo/term/GO:0006357
Set type: biological process

Genes (1592):
TMEM100, CBX2, ABLIM3, EAPP, CREB1, IL4, NPAT, MED22, FZD5, TFAP2C, FGFR3, XBP1, PTH, RPS6KA1, EID1, ITGA8, BHLHE40, MORF4L2, RGMA, RELB, SCRT1, KLF17, INSIG1, RIGI, MED13L,
ELF1, PFN1, PITX3, ZSCAN5A, PHB1, SMARCAL1, TET2, SAP30, DSG4, ARX, NKX6-1, LDB1, HSF2, CDK12, DUSP22, LMO4, SOX8, NR2E1, HMG20A, AIRE, NCK1, NCOA7, LMCD1, CC2D1A, ZNF219,
E2F5, ZNF750, OGT, TNIP2, SENP1, KDM6B, XRCC6, FUBP3, GSC2, IFNB1, HEXB, TAF2, MYDGF, GDNF, MED19, SALL1, S100A1, LMO1, DAB2IP, BMPR1B, HOXC6, SETD3, TBXT, PRDM1, HEY2,
SIX3, ELOC, TXNIP, CSRNP3, RECQL5, GALR2, HAND2, GSK3B, ZSCAN29, ZFHX3, WNT1, NLRC5, MED20, FOXJ3, NODAL, CTBP2, ZBTB7A, TWIST1, ATAD2, MAMLD1, NOTCH1, TET1, CRLF3, RBMX, WDR77,
ASCL1, WWC1, LILRB1, MED9, GLMP, TFCP2, CDK1, TBX19, SOX18, SMO, PURB, MAP2K1, CHD5, MED4, MEOX1, KDM4C, KLF12, HJV, ZNF202, TRAK1, PAX5, ERCC2, DICER1, TNIP1, DNAJA3,
EHF, PTF1A, GSC, BTG2, CHEK1, KLF9, ELL, SOX3, PKIG, POU4F1, SLC30A9, FZD8, TCF12, UBN1, ATF4, ZNF865, ZMYND11, E2F4, PDE2A, NRIP1, HOXA7, AEBP1, PARP1, POU4F2, NRL,
ARID1A, TBR1, CDC73, RBPJ, CRYM, BACH2, TCF7, CBFB, GABPB2, ZNF367, ZNF76, EPC1, TOP2A, TEAD3, NFATC4, MSX1, ZEB1, POMC, PROP1, RBBP7, FOXD4L1, ZNF488, CA9, HIF1A, PLAGL1,
BATF3, NANOG, BRD2, MITF, JDP2, HDAC4, STING1, SP4, SLA2, TFDP2, MED18, ALX4, POU2F3, ATXN1L, IRF5, H2AZ1, NFIC, CTNNBIP1, ZPR1, MED12, JUNB, VSIR, EVX1, HNRNPAB, GCM1,
DMAP1, SUDS3, RHOQ, KAT2A, BRWD3, IKZF4, TRIM37, PLA2G1B, ARF4, FOXB2, PURA, DLX5, SENP2, RIOX2, RAI1, PRRX1, NFE2L1, DDIT3, ARID5A, ZSCAN32, NEUROG3, ADCYAP1, UBB, DEK, MLXIP,
GDF6, FEZF1, NFIX, DDX20, TRERF1, ZNF444, PKNOX1, ZMIZ2, NR0B1, GTF2F1, CREM, CCNA1, TNFRSF1A, TCEANC, TGFBR3, YY1, SIRT7, TARBP1, NSD2, ABCA2, PER3, HAND1, AJUBA, VEZF1, ZNF667,
CD36, TWSG1, ARID3A, ZNF281, RARB, ARID5B, NEDD8, DACH1, HDAC5, NPAS4, PPARA, ATXN7, ZNF157, NFATC3, ZSCAN21, HCFC1, NR2F6, PLAG1, RLF, NR2F2, TBL1Y, MED6, CCNC, TAF3, NR1H4,
AKT1, ONECUT1, MYPOP, ETV5, TBK1, USP16, DLX4, WWC2, EZH1, ELF2, EYA1, NHLH2, UBP1, GABPB1, SOX17, SAP18, TP53BP1, FOXD4, PRDM16, EPCAM, HGF, AGO2, BARHL2, CAVIN4, LMO2,
GZF1, CDX1, RFX2, GDF7, SERPINF2, HELZ2, SOX10, CDH13, HMGB2, FOXK2, YLPM1, SOX4, TCF15, CARF, FNIP2, SPI1, GTF2IRD1, UBC, CEBPB, ELOB, GATA4, MSC, ZNF770, E2F8, DDX41,
SPDEF, MED12L, ELK3, MAML3, TFCP2L1, STK16, HEYL, HINFP, YEATS2, PAXIP1, RIPPLY3, ZNF662, CREB3L4, ONECUT3, MEF2D, APBB1, PSEN1, ATF6B, WNT2, ITGB1BP1, JAG1, STAT6, HDAC1, JAK2, HES3,
SETSIP, TLR3, MYH6, ARHGEF2, PPP1R12A, FOXJ2, ALX1, DNMT3B, SMAD1, SBNO2, CHP2, APP, RAX, ACVR2A, HNRNPA2B1, FST, GLIS2, SMARCA5, PRKCB, ZBTB35, EDNRB, NTF3, ACVR1B, ASCL2, MUC1,
FOXH1, PIK3R2, FOXO4, BCL9, ETV3L, SQSTM1, HTATIP2, SKI, PKD1, ZGLP1, RPS6KA3, TFEB, ARID3C, CHD2, CRIPTO, DDX3X, SUPT6H, IKZF1, TAF1L, SMURF2, CUX2, MED11, FOXA2, BMP2, WT1,
S1PR1, RNF111, AGO1, UXT, INSIG2, ZBED3, BEX1, FOXI1, GPER1, CHD8, SAP130, TNFSF11, MLX, IRF8, TEAD2, PAX8, MAFA, HRAS, ID1, SOX2, MED15, TCF3, ACTL6B, SEMA4D, CELA1,
LCOR, BMP7, MOSPD1, DNMT3A, CRY1, KMT2D, TLE4, MEPCE, NFKBIA, ZNF148, ATAD2B, VEGFA, ZNF189, ZFP90, PHF14, VSX2, HOXC13, WWP2, TLR2, FSTL1, PHIP, PAXBP1, FOXC2, CCNT2, IHH,
PAX3, POU3F3, RUVBL1, GNL3, LBX1, SPIB, WNT10B, ELOA, GDF5, HDAC7, TLR4, PARK7, RFX8, RFX1, MAPK14, SLC40A1, CRTC3, BRD7, ATRX, GATA1, PIAS4, PAX6, GDF2, TCF19, HDGF,
TGIF1, PAWR, IRF4, E2F6, RUNX2, NELFA, HSPA5, GRHL1, NOG, ANKRD1, BACH1, BLOC1S2, NR6A1, POU3F2, FASLG, TFAP2A, FOXE3, PRPF6, PPARG, BCL11B, CENPK, TBX15, INO80, WWOX, FBXO5,
CTNNB1, EP300, VHL, REL, ATOH1, FOXR2, MXD1, SALL2, ASH2L, HDGFL1, BMP3, ZFAT, BNC1, IL25, SOX21, IGBP1, EPAS1, IL17F, RIPK2, FOXK1, ITGA6, MC1R, MED23, MTDH, SPIC,
MAPK3, LEFTY1, ZBTB18, BARX2, LUM, RPRD1B, NFIL3, MBTPS2, SMAD4, CDC6, MDM2, URI1, SIN3A, XPO1, LRP6, MT3, TEAD4, GREM2, TRIM33, DCAF6, BCL6, NEUROG1, PRKAR1A, CLOCK, IKZF2,
TCP10L, RUNX1, BUD31, KCNIP3, BEND6, PYGO1, NR1D1, NRF1, TAF6L, UBN2, EBF2, SOX9, BATF2, MYBL2, SRF, TRAK2, HOXA1, NCOA2, HOMEZ, CKAP2, SIRT2, TCEA2, EGLN1, HOXB4, IGF1,
GFI1B, HOXA10, OSM, TWIST2, PPARD, FOXD3, POU3F1, MED25, BMP4, RREB1, JARID2, MNT, MAML1, ZNF675, ENG, PER1, SAFB, NFKB2, ASH1L, ANXA4, HES6, EPO, MED17, CDX4, LITAF,
OTUD7B, NUFIP1, MEGF8, BSX, NPNT, SMAD9, CBX4, IL10, SMURF1, DUSP26, BCAS3, HEXIM1, OVOL2, PRKD1, ZNF174, MAPK7, FGF4, RITA1, HEY1, PPP3CB, RBBP8, BMAL2, PPRC1, BMP6, SALL4,
TBX20, NR2C1, FGF10, MED30, DACT1, HNF4A, OTX1, SSU72, TBX18, ZFPM1, JUN, IFNAR2, HOXB3, RUNX3, IL26, TRIM27, SS18, DNAJC17, ZBTB32, ARRB1, CREB5, FOXL1, CCNH, PAX1, UTF1,
PRKD2, SCRT2, NPAS2, CAPRIN2, HIC1, PRDM9, HDAC8, NR5A2, SCAP, TCF7L2, MYCN, NOS1, ZNF763, CALCOCO1, UBE2D2, DLX2, EN2, HIF3A, MYSM1, LHX2, ASCL3, SMARCB1, ZNF212, RPAP2, ACTL6A,
FOXD4L6, STAT5B, KDM1A, SIX1, HOXB9, DRD3, TCEA1, SIX6, GALR1, GATA5, GATA6, SOX14, PGR, CIRSR, PRKDC, SP100, SRY, JUND, MAD2L2, TBX3, N4BP2L2, SATB1, MECOM, GREM1, HOXA2,
FOXD2, TET3, PLAC8, VAX2, ZNF143, NOTCH2, POU2F1, RPS27A, SFRP2, MAGEA1, FOSB, ELL3, MEIS3, ZFPM2, HOXC8, PAX2, LIF, FOXO1, BCL6B, BATF, CEBPD, HRG, TLE5, ZNF710, SIN3B,
UHRF1, RFC1, AHI1, TBX10, JUP, CHD3, SORBS3, TFAP4, CCNE1, CD3D, ZNF8, NR4A3, SP7, USF2, STAT2, CDX2, DLX1, ELF5, ATF2, MSGN1, KDM2B, ZGPAT, SREBF2, NFE2L2, ETV1,
CGA, NKX2-2, SUPT5H, NEDD4, MACROH2A2, EZH2, IRF7, MESP1, RYR2, NR1H3, FOXA3, ID4, FEV, MYC, USF1, ETV2, MDM4, ELANE, BMP5, GSK3A, MEOX2, SHOX2, AGRN, EN1, HIVEP1,
NOTCH4, BRIP1, PID1, NR3C1, BCL3, EGR1, NOC2L, ARID4B, HOXA13, HMGN5, ZKSCAN3, LHX3, TAL1, PER2, ZKSCAN2, OLIG3, KPNA6, HAX1, FOXC1, TCEAL1, FOXP1, GDF9, ESR1, HFE, ISL1,
AEBP2, SUV39H2, CBX7, CIAO1, CRK, SCGB1A1, RBX1, NR2C2, ORC1, TAF1, SPAG8, AXIN1, CDK13, FSHB, TP73, F2RL1, HEXIM2, KLF5, ELP3, NFATC2IP, CD28, NKX6-2, ZNF518B, JAZF1, LCORL,
HBE1, CNBP, CNOT1, ZNF215, PITX2, GLO1, SMAD5, NEUROG2, STRAP, CREG1, GRIN1, BRMS1, MAVS, SMARCD1, TRIB3, TARDBP, MED10, FUBP1, TCF4, TSC2, NR2F1, LPIN1, MEF2C, SUPT4H1, SKOR2,
MYOD1, SIX2, ATF5, BLZF1, ECM1, ATF3, LDB2, GABPA, RNF4, HNF1B, HBZ, THRA, ADRB2, MZF1, ACVR2B, MED26, RNASEL, MED21, PBX1, ETV3, MED7, HIF1AN, TAGLN3, TRIM28, RNF8,
FOS, ZNF671, ZNF641, NFKB1, TFDP3, ZFP57, NRIP2, LRP5, HMOX1, OLIG2, YBX1, CREB3, DAB2, KLF13, CHCHD3, ZNF536, ABRA, IRF1, STAT1, NCOR1, HMGA2, HOXD10, ZEB2, ZNF18, CEBPG,
KLF4, CREB3L1, PPARGC1B, CD40, MXD4, SREBF1, HOXC5, HLTF, UBE2I, TP63, TRAF6, NR2E3, NFATC1, ZNF639, AHR, ARHGAP35, JAK3, ESRRB, FHL2, ZNF205, ELF3, RELA, GRHL2, UCP1, MAEL,
RXRB, GTF2A2, PUS1, HIPK2, NEDD4L, ZMYND8, MEIS2, YBX3, ZNF496, FLI1, SERPINE1, HDAC3, FOXD4L3, FADD, GTF2H1, ETV7, DLL4, POU4F3, ETV4, IFNG, PHF12, TRAF7, TLR9, FOXF1, TPR,
IL17A, TDG, TNFSF8, MYO6, GRHL3, SMARCC1, TTC5, RB1, FHL5, FGFR1, MET, SMAD6, NEUROD2, SUPT3H, SOX11, MYB, MED31, EHMT1, POU1F1, SRCAP, FOXD4L4, YAP1, STAT5A, FOXO3, PRDM13,
HOXA5, SMARCD3, TP53, DRAP1, NAMPT, AHRR, SMARCD2, IKZF3, SAMD11, TBX6, SOX5, BMAL1, MRTFB, HNF1A, RNF14, FEZF2, FNIP1, HSBP1, NR0B2, NOD2, HDAC2, TGFB3, ZNF292, PIAS1, PITX1,
VLDLR, CDKN1C, ACVR1, INHBA, ZNF746, PPARGC1A, CDON, MAGED1, WNT3A, INSM1, CREB3L2, SMAD7, ANKRD2, RFX4, ZNHIT1, NFX1, SLC9A1, EGLN3, DDX5, ZHX2, PAF1, TSC22D3, NKX2-5, KLF16, ZSCAN18,
PPP3CA, BCL2L12, BRD8, SOD2, CTR9, MEIS1, BRMS1L, IL2, GLI3, LEO1, CDC45, TLE1, CER1, ETS1, STAT3, ESRRG, MTF2, TCF7L1, TYMS, SMARCA2, WDR5, ASCL4, ZHX3, HNF4G, EDN1,
PF4, PSMD10, MAF, ANKRA2, RARA, ERF, LPIN3, RLIM, ATF1, RPS14, RRM2, PPP3R1, OSR1, CTCFL, SMYD3, CEBPZ, NCOA1, NCOA6, IL1B, FGF9, IL1A, MED1, CTCF, RPS6KA4, ID2,
NELFE, PDX1, POLA1, CSRP3, RPRD1A, MYBL1, CDT1, BCOR, BMPR1A, LEF1, FOXP2, HOPX, MNAT1, CDK5RAP3, NFKBIZ, TBL1X, CUX1, ORC2, ARNT2, DR1, ETS2, BRD4, IFI16, GATA2, TCEA3,
SOX7, ZNF217, NACC2, ZNF366, SLC39A5, PAX4, EGR2, KDM3A, ZSCAN1, MAFB, CNOT2, SATB2, ZMIZ1, TXK, FOSL2, USP9X, SKIL, MAPK15, TEF, KAT2B, NFAT5, CDKN2B, OVOL1, ZNF254, TAF9,
CXCL10, MYF6, BPTF, BRWD1, CAMK1, NKX2-3, EOMES, ECSIT, NKX2-8, PLSCR1, TLX1, GAL, BRCA1, SKOR1, LEP, PELP1, HES1, ERG, AR, NFE2L3, LPIN2, ELF4, NFATC2, RBM15, PEG3,
BMP8A, FLCN, ABT1, TADA3, NFIB, TBX2, GCG, CYTL1, CHD1, SHH, IL6, BHLHA15, CDK9, HNRNPK, OTX2, ZIC3, UBE2D1, CRTC1, ELP4, SOX15, HMGB1, MEN1, USP9Y, NR5A1, TBX1,
MAP2K5, MED27, ZNF431, SMARCE1, SIX4, MNX1, ATF7IP, PKD2, PKNOX2, DHFR, CASK, RNF168, CEBPE, DRD2, RCOR1, CDK7, FOXJ1, SP3, EIF2A, TNKS, SNW1, NKAP, NR4A2, FGF2, TCF21,
RFX7, NEUROD1, RGMB, THRAP3, SP2, DNAJB5, TAF7L, BMP10, ZNF384, KLF7, ELP1, EIF2AK3, HTATSF1, MED8, PCGF6, HOXB5, CHD6, STAT4, TGFB1, FHOD1, USP3, BHLHE41, HCFC2, WDTC1, MECP2,
MYOG, TBX22, VDR, WNT7A, TFAP2E, FGF1, TIMELESS, FOXP4, SPEN, TNF, DDX17, SMAD3, ZNF350, ATP2B4, ATXN1, SMYD2, MAML2, NFYC, POU5F1, NKX3-1, CTDSP1, MED14, MLLT10, PPM1A, TAF7,
GFI1, FGFR2, HOXB1, RORA, IGF2, OSR2, ZHX1, PPP1R13L, PLAGL2, MYF5, GLI2, RAD21, RARG, BMP15, SUB1, EGLN2, RNF2, BCL9L, TAF13, TBX5, MYOCD, BCL11A, CSRNP1, CC2D1B, MRTFA,
FOXD4L5, SSBP3, ZNF462, CREBBP, E4F1, ZBTB4, MAMSTR, DMBX1, HOXD9, NCOA3, RGCC, HOXC11, SMAD2, GALR3, RFX3, CRX, MCF2L, HHEX, MED16, FOXF2, E2F1, ZNF354A, ANKRD33, IL11, AURKB,
PEX2, ZCCHC12, SETX, RFXANK, IFI27, FOXP3, ZBTB14, PKIA, ADIRF, RYBP, BMPR2, HOXD8, CHRDL1, SMARCA4, RXRA, DNMT1, LMX1B, EHMT2, MBD2, NCK2, CBFA2T3, CCNT1, IRF2BPL, COPS5, NHLH1,
MED13, CAND1, TTC21B, ANKAR, CAMTA2, SIRT1, REST, UBA52, NR1H2, ZBTB1, H1-5, ESX1, ZBTB16, E2F7, RIPK1, FOXQ1, ACVRL1, RFX6, ZSCAN5B, MIXL1, DHX36, ETV6, ZBTB38, PIK3R1, SUFU,
P2RY1, SOX12, FOXD1, MBD3, SMARCC2, NKX2-1, DMRT1, CBX8, KMT5A, TBL1XR1, BMP8B, FOXE1, PRMT5, ZFYVE16, CHD4, SIM2, ARID4A, EFNA1, MSX2, NFXL1, PRKN, RNF10, ARNT, HES5, GCFC2,
CRY2, GLIS1, CIC, TRIM29, NOBOX, CBFA2T2, MEF2A, BHLHE22, TFAP2D, ATN1, ENO1, MAZ, PHOX2B, USP15, NR1I2, SETDB1, JADE1, CHUK, C1QBP, IL33, IFT74, LRP8, CTBP1, RPS6KA5, CSF3,
ABLIM1, CCND1, ZNF446, SKIC8, NSD1, GATA3, TFDP1, FSTL3, AATF, TCF25, PKN1, FOXM1, DBX1, HES7, FOSL1, IRF3, CSRNP2, ELK1, NPAS1, ZNF136, SCX, ZBTB42, ONECUT2, CUL2, DLX3,
VGLL2, RBL1, PPID, TCERG1, AKIRIN2, ABHD14B, HYAL2, PIAS2, TFAM, SUZ12, PHOX2A, PLK3, CCDC62, FOXB1, MLXIPL, CIITA, GLIS3, CAMK2D, TAF9B, TERT, RTRAF, SP1, CCN1, ATF6, NR4A1,
ASXL1, ZFP36, COPS2, KLF2, BRD3, MTF1, RXRG, RTF1, JMY, HMGN1, CHRD, KLF11, DKK1, FOXI2, RBPJL, MDFI, CPEB3, ZNF268, WWTR1, NR1I3, ISX, KLF10, MLIP, TXN, CEBPA,
MXI1, CRTC2, HDAC9, AAMDC, ZNF576, LRRFIP1, WNT5A, TRIAP1, MICAL2, HOXD13, MCIDAS, PBX2, FOXA1, SLC11A1, NFIA, SNAI2, CITED2, SKAP1, PAX7, SUV39H1, UBE2D3, FGF8, TFE3, DCAF1, DDN,
EGFR, DBP, PLK1, GDF1, BBS7, IRF2, BARHL1, NFE2, IKBKG, HELT, GPS2, IKBKB, SOX6, NKX3-2, ZBTB20, EAF2, KANK2, MED24, ARID3B, HIRA, FOXN1, PAX9, NIPBL, SNCA, ABLIM2,
PCNA, ID3, CBX6, PROX1, PCGF2, CITED1, FOXS1, MESP2, RORC, TRPS1, ELP2, FOXL2, MTA2, NRARP, KLF15, ASXL2, CREB3L3, RBL2, DLL1, AKNA, KMT2A, CNOT7, IL23A, NEUROD6, SFPQ,
HDAC10, NCOR2, DGKQ, HSF1, ERCC3, TIAL1, THRB, WWC3, ARMCX3, RFX5, ZNF345, KAT5, NFYA, ELK4, HSF4, FOXR1, GSX1, WBP2, ESR2, SNAI1, PRDM5, CDK8, DEAF1, TFAP2B, GLI1,
UBE3A, ZNF593, RUVBL2, SCAND1, MACROH2A1, SNAI3, VPS72, ESRRA, PTCH1, CGGBP1, MKX, USP2, VAX1, SNF8, SACK1G, CAV1, CALR
